Relations of Homo sapiens GIT1 in curated interaction databases, through Pathway Commons

GIT1 interacts with ABAT (BIND) [PMID 15383276]; ADPRH (BIND) [PMID 15383276]; ADSS2 (BIND) [PMID 15383276]; AGO2 (BioGRID) [PMID 31805275, 31868085]; ALAS2 (BIND) [PMID 15383276]; ALPL (BIND) [PMID 15383276]; AP1G2 (BioGRID) [PMID 31868085]; APEX1 (BioGRID) [PMID 28986522]; ARF5 (BioGRID) [PMID 31863900]; ARHGEF6 (IntAct/BioGRID/HPRD) [PMID 10428811, 10896954, 21900206, 28514442, 32203420, 33961781]; ARHGEF7 (IntAct/BioGRID/HPRD) [PMID 10428811, 10896954, 12473661, 15082779, 15182672, 16628223 and 9 more]; ASXL2 (BioGRID) [PMID 31863900]; BARD1 (BIND/IntAct/BioGRID/HPRD) [PMID 15383276]; C8orf33 (IntAct/BioGRID/HPRD) [PMID 16169070, 21900206]; CAMK2A (BioGRID) [PMID 18292392]; CAMK4 (IntAct/BioGRID) [PMID 28514442, 32707033, 33961781]; CAV1 (BioGRID) [PMID 31868085]; CCNF (BioGRID) [PMID 36114006]; CDC42 (BioGRID) [PMID 31478661, 31871319]; CDK1 (BioGRID) [PMID 27716745]; CDK5RAP2 (IntAct) [PMID 35709258]; CENPQ (BioGRID) [PMID 33961781]; CENPU (IntAct/BioGRID) [PMID 21900206]; CEP126 (IntAct/HPRD) [PMID 15383276]; CFAP263 (IntAct/BioGRID/HPRD) [PMID 16169070].
GIT1 interacts with CFTR (IntAct) [PMID 36012204]; CHD3 (BIND/IntAct/BioGRID/HPRD) [PMID 15383276]; CIAO2A (BioGRID) [PMID 33961781]; CROCC (IntAct/BioGRID) [PMID 28514442]; CSNK2A2 (BioGRID) [PMID 35271311]; D2HGDH (BioGRID) [PMID 33961781]; DDX24 (IntAct/BioGRID/HPRD) [PMID 16169070]; DISC1 (IntAct) [PMID 31413325]; DSCR9 (IntAct) [PMID 35914814]; EEF1AKMT3 (BioGRID) [PMID 33961781]; EFTUD2 (BioGRID) [PMID 28515276]; EIF6 (BioGRID/HPRD) [PMID 16169070]; ELAVL1 (BioGRID) [PMID 19322201]; ENTR1 (IntAct/BioGRID/HPRD) [PMID 16169070, 23108400, 29395067]; ERC2 (BioGRID) [PMID 12923177]; EXOC1 (IntAct/BioGRID) [PMID 28514442, 33961781]; EZH2 (BioGRID) [PMID 27716745, 31860165, 33293663]; FBXO28 (IntAct/BioGRID) [PMID 28514442, 33961781]; FBXW7 (BioGRID) [PMID 33658012]; FNDC11 (BioGRID) [PMID 33961781]; FOXO1 (BioGRID) [PMID 29338713, 31894487]; G3BP2 (BioGRID) [PMID 31868085]; GIT2 (IntAct/BioGRID/HPRD) [PMID 12473661, 16628223, 28514442, 33961781]; GLRX3 (BioGRID) [PMID 31868085]; GRB2 (IntAct/BioGRID) [PMID 21706016, 21900206, 31980649].
GIT1 interacts with GRIP2 (BioGRID/HPRD) [PMID 12629171, 12923177]; GRK2 (IntAct/BioGRID/HPRD) [PMID 9826657, 10896954, 18369319]; GRK3 (BioGRID/HPRD) [PMID 9826657]; GRK5 (HPRD) [PMID 9826657]; GRK6 (HPRD) [PMID 9826657]; HAP1 (BioGRID/HPRD) [PMID 15383276]; HDAC2 (BioGRID) [PMID 30737378]; HMOX2 (IntAct/BioGRID/HPRD) [PMID 16169070, 21900206]; HNRNPA1 (BioGRID) [PMID 31868085]; HOOK1 (BioGRID) [PMID 28718761]; HSPA13 (IntAct) [PMID 35914814]; HTT (BIND/IntAct/BioGRID/HPRD) [PMID 15383276]; ICAM1 (IntAct/BioGRID) [PMID 28514442, 33961781]; IGF2BP2 (BioGRID) [PMID 35141227]; IKBKG (BioGRID) [PMID 31502302]; INAVA (BioGRID) [PMID 33961781]; ITGB3BP (IntAct) [PMID 16169070]; KAT6A (BioGRID) [PMID 31863900]; KIF1A (HPRD) [PMID 12522103]; KLHL1 (BioGRID) [PMID 33961781]; KPNA1 (BioGRID) [PMID 33961781]; KRT9 (BioGRID) [PMID 31868085]; LAMTOR5 (IntAct/BioGRID/HPRD) [PMID 16169070, 23414517]; LPXN (IntAct/BioGRID) [PMID 17467235, 28514442, 33961781]; LRIF1 (BIND/IntAct/BioGRID/HPRD) [PMID 15383276].
GIT1 interacts with LRRK2 (IntAct) [PMID 31046837]; LZTS2 (BioGRID) [PMID 29395067]; MAFF (IntAct/BioGRID) [PMID 26186194, 28514442, 33961781]; MAN2A2 (IntAct/BioGRID/HPRD) [PMID 16169070]; MAPT (IntAct) [PMID 35063084]; MAST1 (IntAct/BioGRID) [PMID 32707033]; MED4 (IntAct/BioGRID) [PMID 25281560, 33961781]; MEX3B (BioGRID) [PMID 29395067]; NCK1 (IntAct/BioGRID) [PMID 31980649, 33961781]; NCK2 (IntAct/BioGRID) [PMID 26186194, 28514442, 33961781]; NCKAP5L (IntAct/BioGRID) [PMID 27173435]; NCKIPSD (IntAct/BioGRID) [PMID 28514442, 33961781]; NCL (BioGRID) [PMID 31863900]; NDEL1 (IntAct) [PMID 31413325]; NEK2 (IntAct/BioGRID) [PMID 21900206]; NHERF1 (BioGRID) [PMID 33961781]; NHERF2 (BioGRID) [PMID 33961781]; NINL (BioGRID) [PMID 28718761]; NONO (BioGRID) [PMID 31868085]; NTRK1 (BioGRID) [PMID 25921289]; NUCKS1 (BioGRID) [PMID 35831314]; PAK1 (IntAct/BioGRID) [PMID 16628223, 23455922, 25852190, 31980649]; PAK2 (IntAct/BioGRID) [PMID 16787945, 17353931, 26496610, 32707033, 35271311]; PAK3 (HPRD) [PMID 10896954]; PCLO (BioGRID/HPRD) [PMID 12473661].
GIT1 interacts with PDPK1 (IntAct/BioGRID) [PMID 21900206]; PFDN1 (IntAct/BioGRID/HPRD) [PMID 16169070, 21900206, 33961781]; PHYKPL (BioGRID) [PMID 33961781]; PKM (BioGRID) [PMID 31863900]; PKN3 (IntAct/BioGRID) [PMID 27173435]; PLCG1 (BioGRID/HPRD) [PMID 14523024]; PLEKHA4 (BioGRID) [PMID 31091453]; PMF1 (IntAct/BioGRID/HPRD) [PMID 16169070]; POTEB3 (IntAct/BioGRID) [PMID 28514442]; PPFIA1 (BIND/BioGRID/HPRD) [PMID 12629171, 12923177, 17898078]; PPFIA2 (BIND/BioGRID/HPRD) [PMID 12629171, 12923177]; PPFIA3 (BIND/BioGRID/HPRD) [PMID 12923177]; PPFIA4 (BIND/BioGRID/HPRD) [PMID 12629171, 12923177]; PPT1 (BioGRID) [PMID 26217791]; PRKN (BioGRID) [PMID 35256949]; PSMC5 (IntAct/BioGRID) [PMID 28514442, 33961781]; PSPC1 (BioGRID) [PMID 31868085]; PTK2 (BioGRID/HPRD) [PMID 10938112, 12473661, 12629171]; PTK2B (BioGRID) [PMID 12629171]; PTPN13 (BioGRID) [PMID 23108400]; PTPRF (BioGRID) [PMID 12629171]; PTPRZ1 (BioGRID/HPRD) [PMID 11381105]; PXN (BIND/IntAct/BioGRID/HPRD) [PMID 12153727, 12629171, 15793570, 16628223, 17467235, 17898078 and 4 more]; RABGGTB (IntAct/BioGRID) [PMID 26186194, 28514442, 33961781]; RAC1 (BioGRID) [PMID 19961560, 31871319].
GIT1 interacts with RAC2 (BioGRID) [PMID 31871319]; RAC3 (BioGRID) [PMID 31871319]; RAN (HPRD) [PMID 15383276]; RBM25 (BioGRID) [PMID 31868085]; RGS2 (IntAct/BioGRID/HPRD) [PMID 16169070, 21900206]; RHOG (BioGRID) [PMID 31871319]; RHOJ (BioGRID) [PMID 31871319]; RHOQ (BioGRID) [PMID 31871319]; RHOU (BioGRID) [PMID 31871319]; RHOV (BioGRID) [PMID 31871319]; RICTOR (BioGRID) [PMID 35973513]; RNF113B (BioGRID) [PMID 32460013]; RPS3A (BioGRID) [PMID 35831314]; SCRIB (IntAct/BioGRID/HPRD) [PMID 15182672, 15975580, 19041750, 26617989, 33961781, 35831314]; SENP3 (BioGRID) [PMID 33961781]; SERBP1 (BioGRID) [PMID 31868085]; SH2B2 (HPRD) [PMID 15383276]; SIRT6 (BioGRID) [PMID 34244565]; SKP1 (IntAct/BioGRID) [PMID 27705803, 33961781]; SLC33A1 (IntAct/BioGRID) [PMID 26496610]; SMAD4 (BioGRID) [PMID 31932471]; SNRPA (BioGRID) [PMID 22863883]; SNX27 (BioGRID) [PMID 34315543]; SNX6 (BioGRID) [PMID 18523162]; SRC (HPRD) [PMID 14523024].
GIT1 interacts with SRRT (IntAct/BioGRID) [PMID 16169070]; SRSF1 (BioGRID) [PMID 31868085]; STAU1 (BioGRID) [PMID 36232890]; SYNC (IntAct/BioGRID) [PMID 28514442, 33961781]; SYT1 (BioGRID) [PMID 31868085]; TAB1 (IntAct/BioGRID) [PMID 21900206]; TAX1BP3 (BioGRID) [PMID 33961781]; TERF1 (IntAct/BioGRID/HPRD) [PMID 16169070]; TFPT (BioGRID) [PMID 33961781]; TGFB1I1 (BioGRID/HPRD) [PMID 12153727, 17467235, 25742295]; TIPARP (BioGRID) [PMID 35439318]; TMEM154 (BioGRID) [PMID 33961781]; TMOD4 (IntAct/BioGRID) [PMID 28514442, 33961781]; TPM4 (BioGRID) [PMID 31868085]; TRIB3 (IntAct/BioGRID/HPRD) [PMID 16169070]; TRIM25 (BioGRID) [PMID 29117863]; TRIM67 (BioGRID) [PMID 36215168]; TSBP1 (HPRD) [PMID 16169070]; TXNDC9 (IntAct/BioGRID/HPRD) [PMID 16169070]; UBXN6 (BioGRID) [PMID 33961781]; VPS33A (BioGRID) [PMID 29778605]; WASF3 (HPRD) [PMID 12923177]; WDR33 (IntAct/BioGRID/HPRD) [PMID 16169070]; YBX1 (BioGRID) [PMID 31868085]; YBX3 (BioGRID) [PMID 31863900].
GIT1 interacts with YWHAG (IntAct/BioGRID/HPRD) [PMID 15324660, 28514442, 33961781, 36931259]; YWHAH (IntAct/BioGRID) [PMID 28514442, 33961781, 36931259]; ZNHIT1 (BioGRID) [PMID 33961781].
GIT1 is in a complex with ARHGEF7 (CORUM) [PMID 15182672, 16944954, 18716323, 22179838]; ITGA4 (CORUM) [PMID 15793570]; PAK1 (CORUM) [PMID 16944954, 18716323, 22179838]; PXN (CORUM) [PMID 15793570, 16944954]; SCRIB (CORUM) [PMID 15182672, 18716323, 22179838].